Set: Brain - Frontal Cortex (BA9) Male 60-69
Species: Homo sapiens
Database: Enrichr library GTEx Tissues V8 2023
Set type: genes expressed above or below average in a tissue or tissue sample
Resource: https://gtexportal.org/home/

Up-regulated or higher (100):
RIMS3, NCALD, RAB6B, NPBWR2, GRIN2A, CNTNAP2, SYT1, CTXN3, RPH3A, PRKAR1B, MGAT5B, RGS4, DLGAP1, NRGN, CAMK2N1, VSNL1, POU6F2, PTPRT, NELL1, OPRD1, AK5, KCNS1, SLITRK1, KCNC2, HECW1,
HTR3B, C3orf80, DPP10, TMEM132D, GAP43, CLEC2L, KIAA1549L, GABRA1, SERPINI1, HAPLN4, COL26A1, HTR1E, KIF5A, NELL2, CBLN2, GABBR2, GRIA3, LRFN5, KCTD16, GABRG2, KCNJ4, SULT4A1, KCNH5, NLK, KCNV1,
NRG3, C11orf87, ADGRA1, GLRB, RAB3A, ATRNL1, YWHAH, CHN1, OLFM3, FAM163B, MPPED1, PNMA6A, CTNNA2, ZNF365, ENC1, KCNS2, LMO4, NAP1L2, GALNT8, LINGO1, HTR2A, TBR1, FAM81A, BRINP2, FXYD7,
EIF4E1B, OLFM1, CCK, NEFL, MAPK10, SCG3, SNCB, VSTM2A, SCN1A, ANKRD24, CREG2, ELAVL4, CAMK2A, CABP1, MCHR2, HCN1, MCF2L2, EPHX4, RORB, TESPA1, OR14I1, NECAB1, NEFM, LRFN2, BHLHA9
